# Gene expression (Transcription)

Organism: Homo sapiens
Source: miEAA, miRPathDB Reactome mature

microRNAs (321):
hsa-let-7a-3p, hsa-let-7a-5p, hsa-let-7b-5p, hsa-let-7c-5p, hsa-let-7d-5p, hsa-let-7e-5p, hsa-let-7f-2-3p, hsa-let-7f-5p, hsa-let-7g-5p, hsa-miR-1-3p, hsa-miR-1-5p, hsa-miR-100-5p, hsa-miR-101-3p, hsa-miR-101-5p, hsa-miR-103a-3p, hsa-miR-106a-5p, hsa-miR-106b-5p, hsa-miR-107, hsa-miR-10b-5p, hsa-miR-1179, hsa-miR-1180-3p, hsa-miR-1185-1-3p, hsa-miR-1185-2-3p, hsa-miR-1246, hsa-miR-1257,
hsa-miR-125a-5p, hsa-miR-125b-1-3p, hsa-miR-125b-5p, hsa-miR-126-3p, hsa-miR-126-5p, hsa-miR-1261, hsa-miR-1263, hsa-miR-127-5p, hsa-miR-1276, hsa-miR-1293, hsa-miR-1297, hsa-miR-1298-5p, hsa-miR-1306-3p, hsa-miR-130a-3p, hsa-miR-130a-5p, hsa-miR-130b-3p, hsa-miR-133a-3p, hsa-miR-133b, hsa-miR-134-5p, hsa-miR-138-5p, hsa-miR-140-5p, hsa-miR-143-3p, hsa-miR-144-5p, hsa-miR-145-5p, hsa-miR-146a-3p,
hsa-miR-146a-5p, hsa-miR-148a-3p, hsa-miR-149-3p, hsa-miR-149-5p, hsa-miR-152-3p, hsa-miR-153-5p, hsa-miR-154-5p, hsa-miR-155-3p, hsa-miR-155-5p, hsa-miR-15a-5p, hsa-miR-15b-5p, hsa-miR-16-5p, hsa-miR-17-3p, hsa-miR-17-5p, hsa-miR-181a-5p, hsa-miR-181b-5p, hsa-miR-181c-5p, hsa-miR-182-5p, hsa-miR-1825, hsa-miR-183-3p, hsa-miR-183-5p, hsa-miR-184, hsa-miR-185-5p, hsa-miR-186-5p, hsa-miR-18a-5p,
hsa-miR-193a-3p, hsa-miR-193a-5p, hsa-miR-193b-3p, hsa-miR-194-5p, hsa-miR-195-5p, hsa-miR-196a-5p, hsa-miR-197-3p, hsa-miR-199a-3p, hsa-miR-199a-5p, hsa-miR-199b-5p, hsa-miR-19a-3p, hsa-miR-19b-3p, hsa-miR-200a-3p, hsa-miR-200a-5p, hsa-miR-200b-3p, hsa-miR-200c-3p, hsa-miR-200c-5p, hsa-miR-202-3p, hsa-miR-203a-3p, hsa-miR-203a-5p, hsa-miR-205-5p, hsa-miR-2054, hsa-miR-206, hsa-miR-20a-5p, hsa-miR-20b-5p,
hsa-miR-21-3p, hsa-miR-21-5p, hsa-miR-212-3p, hsa-miR-214-3p, hsa-miR-216b-5p, hsa-miR-218-5p, hsa-miR-22-3p, hsa-miR-221-3p, hsa-miR-222-3p, hsa-miR-223-3p, hsa-miR-224-5p, hsa-miR-23a-3p, hsa-miR-23b-3p, hsa-miR-23c, hsa-miR-24-3p, hsa-miR-26a-5p, hsa-miR-27a-3p, hsa-miR-27b-3p, hsa-miR-2861, hsa-miR-296-3p, hsa-miR-29a-3p, hsa-miR-29b-3p, hsa-miR-29c-3p, hsa-miR-29c-5p, hsa-miR-301a-3p,
hsa-miR-301a-5p, hsa-miR-301b-3p, hsa-miR-301b-5p, hsa-miR-302b-3p, hsa-miR-3064-3p, hsa-miR-30a-3p, hsa-miR-30a-5p, hsa-miR-30b-5p, hsa-miR-30c-1-3p, hsa-miR-30c-2-3p, hsa-miR-30c-5p, hsa-miR-30d-3p, hsa-miR-30d-5p, hsa-miR-30e-3p, hsa-miR-30e-5p, hsa-miR-31-3p, hsa-miR-31-5p, hsa-miR-3118, hsa-miR-3144-3p, hsa-miR-3161, hsa-miR-3191-5p, hsa-miR-320c, hsa-miR-323a-3p, hsa-miR-324-5p, hsa-miR-325,
hsa-miR-331-3p, hsa-miR-331-5p, hsa-miR-33a-3p, hsa-miR-33a-5p, hsa-miR-33b-5p, hsa-miR-346, hsa-miR-34a-3p, hsa-miR-34a-5p, hsa-miR-34b-3p, hsa-miR-34b-5p, hsa-miR-34c-5p, hsa-miR-3529-3p, hsa-miR-3606-3p, hsa-miR-361-5p, hsa-miR-3616-3p, hsa-miR-363-5p, hsa-miR-3666, hsa-miR-3668, hsa-miR-3678-3p, hsa-miR-376a-2-5p, hsa-miR-376a-3p, hsa-miR-376b-3p, hsa-miR-378a-3p, hsa-miR-382-3p, hsa-miR-3921,
hsa-miR-3925-3p, hsa-miR-3940-5p, hsa-miR-410-3p, hsa-miR-421, hsa-miR-423-3p, hsa-miR-424-5p, hsa-miR-425-3p, hsa-miR-425-5p, hsa-miR-4262, hsa-miR-429, hsa-miR-4295, hsa-miR-4302, hsa-miR-4312, hsa-miR-4464, hsa-miR-4465, hsa-miR-4483, hsa-miR-449a, hsa-miR-449b-5p, hsa-miR-4507, hsa-miR-4509, hsa-miR-4513, hsa-miR-4527, hsa-miR-4528, hsa-miR-4533, hsa-miR-454-3p,
hsa-miR-4639-5p, hsa-miR-4653-5p, hsa-miR-4678, hsa-miR-4712-5p, hsa-miR-4729, hsa-miR-4748, hsa-miR-4760-3p, hsa-miR-4766-5p, hsa-miR-4799-5p, hsa-miR-484, hsa-miR-485-3p, hsa-miR-488-3p, hsa-miR-488-5p, hsa-miR-491-5p, hsa-miR-493-3p, hsa-miR-494-3p, hsa-miR-497-5p, hsa-miR-499a-3p, hsa-miR-5003-5p, hsa-miR-503-3p, hsa-miR-504-5p, hsa-miR-505-5p, hsa-miR-509-3p, hsa-miR-513a-3p, hsa-miR-513c-3p,
hsa-miR-515-5p, hsa-miR-518d-5p, hsa-miR-518e-5p, hsa-miR-518f-5p, hsa-miR-519a-3p, hsa-miR-519a-5p, hsa-miR-519b-3p, hsa-miR-519b-5p, hsa-miR-519c-3p, hsa-miR-519c-5p, hsa-miR-519d-3p, hsa-miR-519e-5p, hsa-miR-520c-5p, hsa-miR-523-5p, hsa-miR-524-5p, hsa-miR-526b-3p, hsa-miR-541-3p, hsa-miR-543, hsa-miR-544b, hsa-miR-548aa, hsa-miR-548ap-3p, hsa-miR-548at-3p, hsa-miR-548ay-3p, hsa-miR-548t-3p, hsa-miR-550a-3p,
hsa-miR-556-3p, hsa-miR-5580-5p, hsa-miR-569, hsa-miR-5692a, hsa-miR-5693, hsa-miR-5694, hsa-miR-5696, hsa-miR-574-3p, hsa-miR-579-3p, hsa-miR-584-5p, hsa-miR-586, hsa-miR-590-5p, hsa-miR-6069, hsa-miR-6074, hsa-miR-6076, hsa-miR-6079, hsa-miR-615-3p, hsa-miR-624-3p, hsa-miR-628-3p, hsa-miR-629-3p, hsa-miR-629-5p, hsa-miR-646, hsa-miR-6503-5p, hsa-miR-6508-5p, hsa-miR-6512-5p,
hsa-miR-652-3p, hsa-miR-654-5p, hsa-miR-664b-3p, hsa-miR-671-5p, hsa-miR-6731-5p, hsa-miR-6737-5p, hsa-miR-6745, hsa-miR-6748-5p, hsa-miR-6749-5p, hsa-miR-675-5p, hsa-miR-6756-5p, hsa-miR-6757-3p, hsa-miR-6766-5p, hsa-miR-6788-5p, hsa-miR-6795-5p, hsa-miR-6797-3p, hsa-miR-6812-5p, hsa-miR-6819-5p, hsa-miR-6820-5p, hsa-miR-6822-3p, hsa-miR-6826-5p, hsa-miR-6838-5p, hsa-miR-6839-3p, hsa-miR-6846-3p, hsa-miR-6850-5p,
hsa-miR-6853-3p, hsa-miR-6855-3p, hsa-miR-6859-3p, hsa-miR-6878-5p, hsa-miR-6887-5p, hsa-miR-708-5p, hsa-miR-7162-3p, hsa-miR-744-5p, hsa-miR-760, hsa-miR-766-3p, hsa-miR-766-5p, hsa-miR-770-5p, hsa-miR-8057, hsa-miR-8067, hsa-miR-8085, hsa-miR-92a-1-5p, hsa-miR-92a-2-5p, hsa-miR-92a-3p, hsa-miR-93-5p, hsa-miR-96-5p, hsa-miR-98-5p
